Organism: Homo sapiens
Source: Gene Ontology annotations
Aspect: cellular component
Further genes annotated only to more specific terms: 973
Evidence codes: EXP inferred from experiment; IBA biological aspect of ancestor; IDA direct assay; IEA electronic annotation; IEP expression pattern; IMP mutant phenotype; ISS sequence or structural similarity; NAS non-traceable author statement; TAS traceable author statement

Genes annotated directly (65):
- CHRNB1 (cholinergic receptor nicotinic beta 1 subunit): located in, IMP PMID:8872460; IEA
- GAP43 (growth associated protein 43): located in, EXP PMID:14978216; IEA
- SLC6A7 (solute carrier family 6 member 7): is active in, EXP PMID:7651355; IDA PMID:7651355; IMP PMID:7651355
- CBLN2 (cerebellin 2 precursor): is active in, IDA PMID:34135511; IBA; IEA | located in, IEA
- SPG11 (SPG11 vesicle trafficking associated, spatacsin): is active in, IBA | located in, IDA PMID:24794856; IEA
- CYFIP2 (cytoplasmic FMR1 interacting protein 2): is active in, IBA; IEA | located in, IDA PMID:11438699; IEA
- SNAPIN (SNAP associated protein): located in, IDA PMID:10195194
- PCDH15 (protocadherin related 15): is active in, IBA | located in, IDA PMID:11487575
- C1QC (complement C1q C chain): located in, ISS (part of retinal ganglion cell; adjacent to astrocyte); ISS (part of inner plexiform layer of retina; existence overlaps neonate stage; part of dorsal lateral geniculate nucleus; existence overlaps neonate stage; part of brain); IEA
- PGRMC1 (progesterone receptor membrane component 1): located in, ISS (part of hippocampal neuron; part of cerebral cortex neuron); IEA
- COLQ (collagen like tail subunit of asymmetric acetylcholinesterase): located in, EXP PMID:14702351; IEA
- CALB2 (calbindin 2): is active in, IEA | located in, ISS; IEA
- GRIN1 (glutamate ionotropic receptor NMDA type subunit 1): is active in, IBA | located in, ISS
- C1QA (complement C1q A chain): is active in, IBA | located in, ISS (part of retinal ganglion cell; adjacent to astrocyte); ISS (part of inner plexiform layer of retina; existence overlaps neonate stage; part of dorsal lateral geniculate nucleus; existence overlaps neonate stage; part of brain); ISS (adjacent to microglial cell); IEA
- GRIN3A (glutamate ionotropic receptor NMDA type subunit 3A): located in, IDA PMID:17658481; IEA
- LIN7C (lin-7 cell polarity scaffold C): is active in, IBA; IEA | located in, IEA
- SLC9A5 (solute carrier family 9 member A5): located in, IDA PMID:21551074
- CHRNB3 (cholinergic receptor nicotinic beta 3 subunit): is active in, TAS PMID:11118490; TAS PMID:16835356
- CHRNA6 (cholinergic receptor nicotinic alpha 6 subunit): is active in, TAS PMID:16835356
- APBB1 (amyloid beta precursor protein binding family B member 1): located in, IDA PMID:12843239
- MACO1 (macoilin 1): located in, IEA; ISS PMID:15255972
- MYO7A (myosin VIIA): located in, IDA PMID:8842737; IEA
- STX4 (syntaxin 4): located in, IDA PMID:20434989
- PRR7 (proline rich 7, synaptic): located in, EXP PMID:27458189; IEA
- DGKI (diacylglycerol kinase iota): located in, IDA PMID:21119615; IEA
- SEPTIN4 (septin 4): located in, EXP PMID:17296554; IEA
- C4A (complement C4A (Chido/Rodgers blood group)): located in, IDA PMID:26814963; IEA
- RGS12 (regulator of G protein signaling 12): colocalizes with, ISS | located in, ISS; IEA
- TLN2 (talin 2): located in, NAS PMID:11907066; EXP PMID:12422219; IEA
- CD53 (CD53 molecule): located in, EXP PMID:35767951; IEA
- SNCA (synuclein alpha): located in, EXP PMID:15282274; IEA
- GRID1 (glutamate ionotropic receptor delta type subunit 1): is active in, IDA PMID:34135511; IEA
- APP (amyloid beta precursor protein): located in, IDA PMID:11988176
- CHN2 (chimerin 2): located in, IDA PMID:8175705
- CACNB4 (calcium voltage-gated channel auxiliary subunit beta 4): located in, IDA PMID:16525042; IEA
- CHRNA3 (cholinergic receptor nicotinic alpha 3 subunit): is active in, TAS PMID:11118490; IDA PMID:21659607; IDA (part of hippocampal neuron) PMID:21659607
- GRID2 (glutamate ionotropic receptor delta type subunit 2): is active in, IDA PMID:27418511 | located in, ISS; IEA
- PCLO (piccolo presynaptic cytomatrix protein): located in, IEA; ISS
- ZDHHC5 (zDHHC palmitoyltransferase 5): located in, EXP PMID:26334723; IEA
- PPFIA4 (PPFI scaffold protein A4): located in, ISS (part of Purkinje cell)
- MAP1S (microtubule associated protein 1S): is active in, IBA | located in, IDA PMID:17658481
- C1QB (complement C1q B chain): located in, ISS (part of inner plexiform layer of retina; existence overlaps neonate stage; part of dorsal lateral geniculate nucleus; existence overlaps neonate stage; part of brain); ISS (part of retinal ganglion cell; adjacent to astrocyte)
- CNTN2 (contactin 2): is active in, IBA | located in, ISS
- GIT1 (GIT ArfGAP 1): is active in, IBA | located in, EXP PMID:12695502; IEA
- RPH3A (rabphilin 3A): is active in, IBA | located in, ISS
- ACHE (acetylcholinesterase (Yt blood group)): is active in, IBA | located in, IDA PMID:8460160; IEA
- ARFGAP1 (ARF GTPase activating protein 1): is active in, IDA (part of brain) PMID:22423108; IEP (part of brain) PMID:22423108
- NLGN4X (neuroligin 4 X-linked): located in, IDA PMID:37865312; IEA; ISS PMID:18227507
- C4B (complement C4B (Chido/Rodgers blood group)): located in, EXP PMID:26814963; IEA
- PTPRC (protein tyrosine phosphatase receptor type C): located in, EXP PMID:35767951; IEA
- SLC8A1 (solute carrier family 8 member A1): located in, IDA (part of parietal cortex; existence overlaps late adult stage) PMID:21382638; ISS (part of CA1 field of hippocampus); IEA
- NRXN3 (neurexin 3): is active in, IDA PMID:34135511
- SLC8A3 (solute carrier family 8 member A3): located in, IDA (part of parietal cortex; existence overlaps late adult stage) PMID:21382638; ISS (part of CA1 field of hippocampus); IEA
- TRAPPC4 (trafficking protein particle complex subunit 4): located in, IEA; ISS PMID:11018053
- CHRNA2 (cholinergic receptor nicotinic alpha 2 subunit): is active in, IDA PMID:24467848
- SLC1A1 (solute carrier family 1 member 1): is active in, IEA | located in, IDA PMID:9409715; IEA
- CHRNB4 (cholinergic receptor nicotinic beta 4 subunit): is active in, TAS PMID:11118490; TAS PMID:16835356; IDA PMID:21659607; IDA (part of hippocampal neuron) PMID:21659607; 1 more
- CORO1C (coronin 1C): located in, EXP PMID:19651142; IEA
- CBLN1 (cerebellin 1 precursor): is active in, IDA PMID:27418511 | located in, IEA
- NRXN1 (neurexin 1): is active in, IDA PMID:27418511; IDA PMID:34135511
- SLC8A2 (solute carrier family 8 member A2): located in, ISS (part of CA1 field of hippocampus); IEA
- CABP4 (calcium binding protein 4): located in, TAS PMID:16960802
- DLG4 (discs large MAGUK scaffold protein 4): located in, EXP PMID:12151521; IDA PMID:15496675; IEA
- GPR37 (G protein-coupled receptor 37): is active in, IEA | located in, EXP PMID:25977097; IEA
- CHRNB2 (cholinergic receptor nicotinic beta 2 subunit): is active in, TAS PMID:16835356; IDA PMID:24467848

Genes annotated directly: located in, IEA (259):
ENAH, GPR176, KCNAB2, PCDHB2, RGS8, MAPK8IP1, ACTN1, MBP, VAMP1, BAALC, NRN1, AP2A2, GRIK2, SEPTIN3, NPBWR1, DLGAP4, CTBP2, ACTN2, PRKAR2A, CACNA1E, ACP1, RGS17, VWC2L, HTR6, SSH1,
FARP1, PCDHB6, CRIPT, GRM4, KCNQ2, MUSK, GNA11, RIMS2, SORCS2, LYPD6, PTPRS, KCNB1, GRIN2D, CORT, SLC6A5, SNTG1, SLC17A8, PMP22, SYT3, STON2, PPP1R9B, PRKCG, HOMER1, KCNA2, ASIC1,
NETO1, LYNX1, HTR1E, HOMER2, USP14, LAMB2, CLN3, TMEM240, DLGAP2, P2RX7, UNC119, SEMA4F, KCNIP2, FLRT2, SCAMP1, IGSF9, LY6G6E, TSC2, MPST, SLC17A7, ITGA3, LRRTM1, RIMBP2, DACT1, ATXN3,
PRIMA1, VGF, SYN3, PRSS12, HTR2B, RIT2, PVALB, CDK16, OLFM3, CEP89, PCDHB5, PCDHB11, MYCBPAP, GOPC, RIC3, GRIK4, DBH, PPP1R9A, GALR3, PCDHB9, LY6G6D, EPS8, SLC30A3, NMNAT2, HRH2,
PI4K2A, CASK, SNCB, CPLX2, MTNR1B, SYP, VAMP3, RPS6KA2, CDH2, CALB1, RPS6KA1, DLGAP3, SAMD4A, SLURP2, VPS54, NPR2, SHANK2, SLC17A6, PDE7B, PMCH, HCRTR2, LRRK2, SPTB, HTR1F, OMP,
SLC1A2, DOK7, GNA15, CACNG2, OPHN1, VAMP7, NDFIP1, SGCZ, PCDHB4, SEMA4B, DRD5, STAC3, ARF1, ARR3, NDE1, GNAQ, LYPD1, LRRTM3, LRRTM4, DRD3, DLG2, SYNPR, RPS6KB1, CADM2, UNC5C,
CHRNA1, SYNPO, EZH2, GRID2IP, PLP1, VWC2, KCNMB4, SCN2B, HTR7, HTR1D, BSN, NQO1, HTR1A, PRKN, PCDHB10, ERC2, MYRIP, RGS10, PCDHB16, HTR2C, VPS35, CACNA1B, KCNQ3, NCK2, HRH1,
CHRNG, SNAP25, UTRN, SLC1A4, SLC6A2, MAPK1, SHANK1, ITSN2, ITSN1, GAD1, GRIPAP1, RASGRP2, ASIC2, IGSF11, LGI3, LRFN1, CRKL, KCNK3, SLC32A1, LY6S, PRR12, STXBP5, DARS1, RPS6KA3, TRIM9,
PMCHL1, UNC13B, HOMER3, SRGAP3, RASD2, DLGAP1, SNPH, LRRTM2, SLC1A3, RIMS4, HTT, RAPSN, PDZRN3, KCNMB1, SGCE, SYNDIG1, LRFN2, GSG1L, PDLIM4, LZTS1, LY6E, HCRTR1, SEPTIN11, LRFN3, UTS2,
LY6H, PCDHB13, PHACTR1, CHAT, GRM6, STX1A, HIP1, SDCBP, DNAJC6, SIPA1L1, MPZ, GRM2, SEPTIN2, CAPN5, LPAR3, PCDHB14, ARFGEF2, PCDHB3, NR3C1, DRD2, GAD2, RIMS3, CADPS2, PSCA, NETO2,
KCNN1, ANXA9, CPLX1, CRH, PMCHL2, ITGA5, LRP6, KCNIP1, RIMS1

Genes annotated directly: is active in, IBA (73):
- DOC2B (double C2 domain beta)
- ACTB (actin beta)
- SNTB2 (syntrophin beta 2)
- LIN7B (lin-7 cell polarity scaffold B)
- CHRM2 (cholinergic receptor muscarinic 2)
- C1QL3 (complement C1q like 3)
- HAPLN3 (hyaluronan and proteoglycan link protein 3)
- C1QTNF3 (C1q and TNF related 3)
- HRH4 (histamine receptor H4)
- VCAN (versican)
- CNIH3 (cornichon family AMPA receptor auxiliary protein 3)
- CNTNAP4 (contactin associated protein family member 4)
- CDHR5 (cadherin related family member 5)
- POTEKP (POTE ankyrin domain family member K, pseudogene)
- NCAN (neurocan)
- POTEF (POTE ankyrin domain family member F)
- MX2 (MX dynamin like GTPase 2)
- MX1 (MX dynamin like GTPase 1)
- LAMA2 (laminin subunit alpha 2)
- ACTL8 (actin like 8)
- CNTNAP5 (contactin associated protein family member 5)
- SYT4 (synaptotagmin 4)
- DTNB (dystrobrevin beta)
- HAPLN4 (hyaluronan and proteoglycan link protein 4)
- CHRM4 (cholinergic receptor muscarinic 4)
- CNTNAP3B (contactin associated protein family member 3B)
- KIDINS220 (kinase D interacting substrate 220)
- CHRM3 (cholinergic receptor muscarinic 3)
- PLCXD3 (phosphatidylinositol specific phospholipase C X domain containing 3)
- CPEB4 (cytoplasmic polyadenylation element binding protein 4)
- POTEJ (POTE ankyrin domain family member J)
- HAPLN2 (hyaluronan and proteoglycan link protein 2)
- CHRM1 (cholinergic receptor muscarinic 1)
- CNTNAP2 (contactin associated protein 2)
- CNTN6 (contactin 6)
- DNM3 (dynamin 3)
- C1QL2 (complement C1q like 2)
- CHRM5 (cholinergic receptor muscarinic 5)
- CPEB2 (cytoplasmic polyadenylation element binding protein 2)
- SORBS2 (sorbin and SH3 domain containing 2)
- TIAM2 (TIAM Rac1 associated GEF 2)
- POTEI (POTE ankyrin domain family member I)
- ADORA3 (adenosine A3 receptor)
- C1QL4 (complement C1q like 4)
- DNM1 (dynamin 1)
- BEGAIN (brain enriched guanylate kinase associated)
- BCAN (brevican)
- LAMA4 (laminin subunit alpha 4)
- GIT2 (GIT ArfGAP 2)
- EXOC4 (exocyst complex component 4)
- ACTG1 (actin gamma 1)
- SLC5A7 (solute carrier family 5 member 7)
- LIN7A (lin-7 cell polarity scaffold A)
- LAMA3 (laminin subunit alpha 3)
- MAP1A (microtubule associated protein 1A)
- HRH3 (histamine receptor H3)
- SYT7 (synaptotagmin 7)
- CNTN4 (contactin 4)
- TIAM1 (TIAM Rac1 associated GEF 1)
- CDH16 (cadherin 16)
- POTEE (POTE ankyrin domain family member E)
- CNIH2 (cornichon family AMPA receptor auxiliary protein 2)
- C1QL1 (complement C1q like 1)
- SYT11 (synaptotagmin 11)
- SYAP1
- RPH3AL (rabphilin 3A like (without C2 domains))
- PTPRN2 (protein tyrosine phosphatase receptor type N2)
- CNTNAP3 (contactin associated protein family member 3)
- EGFLAM (EGF like, fibronectin type III and laminin G domains)
- LAMA1 (laminin subunit alpha 1)
- ACAN (aggrecan)
- GPC2 (glypican 2)
- CNTNAP1 (contactin associated protein 1)

Genes annotated directly: located in, ISS; IEA (85):
RAC1 GRAP ATP2B2 SLC38A6 CTNNB1 SYN1 DVL1 PLAA OLFM1 GRIA1 GLRB KCNC2 MYO9A MAPK8 FMR1 LGI1 MKLN1 DAG1 SLITRK1 BCR TENM2 SHARPIN NLGN2 CAMK2B DSCAM
KCND2 GRIN2A PJA2 BRSK1 PICK1 TSC22D4 ARC EMB SYN2 FABP5 ABR MME PSEN1 CAMK2A DBNL PACSIN1 SPHK1 ARL8B MAGI2 SLC4A10 CADPS GLRA1 PRRT2 WASF1 SEPTIN8
HCRT GLRA2 DGKQ ATCAY TULP1 KLHL17 NSMF OLFM2 ATP2B1 ADCY8 KIF1A RTN4 CDK5 SARM1 ADGRL1 ARL8A CAMK2N1 WHRN FZD5 DLG1 CAMK2N2 SYNGR3 NOS1 DNMBP CPLX4
GLRA3 NLGN4Y SHISA9 NLGN1 C22orf39 CPLX3 FRRS1L DSCAML1 LZTS3 PRRT1

Genes annotated directly: is active in, IEA (173):
EIF2S2, RPS25, RHEB, RPL22, RPL12, PRKAR1A, RPL7A, RPL23A, GNG13, ELFN2, RPS14, RPS7, RPL38, PPP2R2A, PPFIA3, NUFIP1, CORO1B, AP1M1, RPS28, CDH10, RPL14, DAAM1, HNRNPF, RPL30, APOA4,
RPS16, RPS3A, ABLIM3, MLF2, EPS15, ARPC1A, RPL24, PLXNA1, RPL31, SLC16A1, CORO1A, GNAT2, EIF5B, DAB1, RPS4X, DPYSL3, RPL13, FAM171B, RPL15, PPP3R1, RPL8, YWHAQ, RPS3, TDRD5, TDRD1,
YBX3, SNX14, RPS6KA4, EIF3F, CLU, SQSTM1, PRKAR1B, AP2S1, GNG3, RABAC1, RPS21, NUDT3, GNB2, NPTX2, RPL35A, RPS10, SLC3A2, YWHAG, EIF5, RPS27A, FCHO2, RPS11, ACTBL2, GNB1, DPYSL5,
CA10, RAB21, GNG4, HNRNPUL2, PPP2R1B, IL1RAP, DVL3, EIF3L, HNRNPUL1, PAK5, TTYH1, RPS15A, RPS5, FBXL20, RTN3, RAB8A, YBX1, NWD2, RELB, PPP2CA, EEF2, HNRNPLL, WDR1, GNG12, WNT3A,
RPS9, EIF3B, USP46, CDH6, SLC6A17, HNRNPL, SLC6A11, CNTN1, ARPC5L, LRP4, TUBA1A, DMTN, AKR1A1, EIF6, GNG2, NXPH4, RPL37, RPL28, PPM1H, RPL23, HNRNPA1, YWHAH, CPNE7, RPL34, GDI2,
SLC2A1, EIF3I, EIF3D, RPS17, PDE10A, GNB5, FLOT1, ACTC1, OGT, ATG5, RPL6, RPL19, RPS18, SLC18A1, CNNM2, PGRMC2, VCP, BRINP1, RHOB, MAP1LC3A, AP2B1, GNAZ, ADORA2B, FGB, CAPRIN1,
RPS23, ITPR1, RANBP6, CDH11, TPD52, RPL13A, MYLK, CPNE4, EIF2S1, HNRNPA0, LRIT1, RPL32, TAGLN3, PPA2, AP1G2, QKI, CRELD1, FZD4, NTN1, EEF1A2, RPL27, GNB4, WASF2

Genes annotated directly: is active in, IBA | located in, ISS; IEA (13):
AGRN CADM1 CBLN4 CPEB3 DMD FAM107A ITGB3 KCNA1 NLGN3 PTPRN SDK1 SDK2 SLC6A4

Genes annotated directly: is active in, IEA | located in, IEA (5):
ARPC2 SH3KBP1 SRPX2 MPDZ GABRB3

Genes annotated directly: is active in, IBA; IEA (6):
GPC1, HAPLN1, PCDH8, GPC4, ELMOD1, GPC6

Genes annotated directly: located in, ISS (9):
ALDH1A1, APBB2, ATP1A3, EFNB1, ERC1, RAPGEF2, SRCIN1, USH1C, VAMP2

Genes annotated directly: is active in, IBA | located in, IEA (14):
ADORA1, CAMKV, CBLN3, CPEB1, CYFIP1, DNM2, DOC2A, DTNA, FBXO45, ITGB1, MAP1B, PTCHD1, SNTB1, ZMYND19

Complexes and other annotated entities (35):
- Amyloid-beta protein 42 oligomeric complex: colocalizes with, IDA (part of hippocampal neuron; part of dendrite) PMID:19188609
- AP-2 Adaptor complex, alpha1 variant: located in, IEA
- AP-2 Adaptor complex, alpha2 variant: located in, IEA
- Dystrophin glycoprotein complex, CNS variant: located in, IEA
- GABA-A receptor, alpha-6/beta-3/delta: located in, IEA
- GABA-A receptor, alpha1-alpha2-beta1-beta2-gamma2: located in, IEA
- GABA-A receptor, alpha1-alpha2-beta2-beta3-gamma2: located in, IEA
- GABA-A receptor, alpha1-alpha2-beta2-gamma2: located in, IEA
- GABA-A receptor, alpha1-alpha2-beta3-gamma2: located in, IEA
- GABA-A receptor, alpha1-alpha3-beta2-gamma2: located in, IEA
- GABA-A receptor, alpha1-beta1-beta2-gamma2: located in, IEA
- GABA-A receptor, alpha1-beta1-gamma2: located in, IEA
- GABA-A receptor, alpha1-beta2-beta3-gamma2: located in, IEA
- GABA-A receptor, alpha1-beta2-gamma2: located in, IEA
- GABA-A receptor, alpha1-beta3-gamma2: located in, IEA
- GABA-A receptor, alpha4-beta2-delta: located in, IEA
- GABA-A receptor, alpha4-beta3-delta: located in, IEA
- GABA-B receptor complex: located in, IEA
- Kv4.3-KChIP1 channel complex: located in, IEA
- Muscle-type nicotinic acetylcholine receptor complex, alpha1-beta1-delta-epsilon: located in, IEA
- Muscle-type nicotinic acetylcholine receptor complex, alpha1-beta1-delta-gamma: located in, IEA
- Neuronal nicotinic acetylcholine receptor complex, 2xalpha4-3xbeta2: located in, IEA
- Neuronal nicotinic acetylcholine receptor complex, 3xalpha4-2xbeta2: located in, IEA
- Neuronal nicotinic acetylcholine receptor complex, alpha2-beta2: located in, IEA
- Neuronal nicotinic acetylcholine receptor complex, alpha2-beta4: located in, IEA
- Neuronal nicotinic acetylcholine receptor complex, alpha3-alpha5-beta2: located in, IEA
- Neuronal nicotinic acetylcholine receptor complex, alpha3-alpha5-beta4: located in, IEA
- Neuronal nicotinic acetylcholine receptor complex, alpha3-beta2: located in, IEA
- Neuronal nicotinic acetylcholine receptor complex, alpha3-beta4: located in, IEA
- Neuronal nicotinic acetylcholine receptor complex, alpha4-beta4: located in, IEA
- Neuronal nicotinic acetylcholine receptor complex, alpha6-beta4: located in, IEA
- Neuronal nicotinic acetylcholine receptor complex, alpha7: located in, IEA
- Neuronal nicotinic acetylcholine receptor complex, alpha7-beta2: located in, IEA
- Neuronal nicotinic acetylcholine receptor complex, alpha9: located in, IEA
- Neuronal nicotinic acetylcholine receptor complex, alpha9-alpha10: located in, IEA

GO term: synapse
The junction between an axon of one neuron and a dendrite of another neuron, a muscle fiber or a glial cell. As the axon approaches the synapse it enlarges into a specialized structure, the presynaptic terminal bouton, which contains mitochondria and synaptic vesicles. At the tip of the terminal bouton is the presynaptic membrane; facing it, and separated from it by a minute cleft (the synaptic cleft) is a specialized area of membrane on the receiving cell, known as the postsynaptic membrane. In response to the arrival of nerve impulses, the presynaptic terminal bouton secretes molecules of neurotransmitters into the synaptic cleft. These diffuse across the cleft and transmit the signal to the postsynaptic membrane.
Identifier: GO:0045202
Synonyms: synaptic junction
Parent terms: is a cell junction
Child terms with annotated genes: neuromuscular junction (89); excitatory synapse (67); inhibitory synapse (19); synaptic membrane (449); ribbon synapse (17); Schaffer collateral - CA1 synapse (95); glycinergic synapse (9); dopaminergic synapse (17); presynapse (665); postsynapse (779); glutamatergic synapse (561); cholinergic synapse (16); GABA-ergic synapse (118); neuron to neuron synapse (406); serotonergic synapse (2); cerebellar Golgi cell to granule cell synapse (1); perforant pathway to dendrate granule cell synapse (1)
